# hepatic angiomyolipoma

Organism: Danio rerio
Source: Alliance of Genome Resources disease annotations
Evidence codes: IEA electronic annotation

Associated genes (1):
- tsc2 (TSC complex subunit 2): implicated via orthology, IEA based on TSC2 (Hsa), Tsc2 (Rno)

Identifier: DOID:3317
Parent terms: is a angiomyolipoma; is a liver benign neoplasm
